Disease: lung non-squamous non-small cell carcinoma
Species: Rattus norvegicus
Database: Rat Genome Database disease ontology annotations
Description: A lung non-small cell carcinoma that is characterized by the lack of evidence of squamous differentiation.
Identifier: DOID:0080521
Synonyms: non- squamous NSCLC
Parent terms: is a lung non-small cell carcinoma
Evidence codes: ISO sequence orthology

Genes annotated directly (2):
- Daxx (death-domain associated protein): exacerbates, ISO PMID:28004751
- Tnik (TRAF2 and NCK interacting kinase): ISO PMID:25250715
